Compound: DODECANEDIOIC ACID
Species: Homo sapiens
Database: DSigDB
Evidence: PubChem bioassay activity

Targets (1):
- ESR1 (estrogen receptor 1): Potency 61.1306 uM
